NID2
Homo sapiens, Harmonizome dataset Pathway Commons Protein-Protein Interactions

nidogen 2 (osteonidogen). This gene encodes a member of the nidogen family of basement membrane proteins. This protein is a cell-adhesion protein that binds collagens I and IV and laminin and may be involved in maintaining the structure of the basement membrane.[provided by RefSeq, Jun 2010] (NCBI Entrez Gene Database, 22795)

Link: http://www.ncbi.nlm.nih.gov/gene/22795
Set type: interacting protein
Association: protein-protein associations from low-throughput or high-throughput protein-protein interaction data
Measurement: association by data aggregation

Genes (9):
- COL13A1 (collagen type XIII alpha 1 chain)
- COL1A1 (collagen type I alpha 1 chain)
- COL4A1 (collagen type IV alpha 1 chain)
- ELN (elastin)
- HSPG2 (heparan sulfate proteoglycan 2)
- LAMC1 (laminin subunit gamma 1)
- MDK (midkine)
- PRELP (proline and arginine rich end leucine rich repeat protein)
- SKIL (SKI like proto-oncogene)
